positive regulation of DNA strand elongation
Sus scrofa, Gene Ontology annotations

Any process that increases the rate, frequency or extent of DNA strand elongation. DNA strand elongation is the DNA metabolic process in which an existing DNA strand is extended by activities including the addition of nucleotides to the 3' end of the strand.

Identifier: GO:0060383
Parent terms: is a positive regulation of DNA metabolic process; is a regulation of DNA strand elongation
Regulates: positively regulates DNA strand elongation
Aspect: biological process
Evidence codes: IEA electronic annotation

Genes annotated directly (1):
- POT1 (protection of telomeres 1): involved in, IEA
